Set: coronary artery endothelial cell
Species: Homo sapiens
Database: Harmonizome dataset TISSUES Curated Tissue Protein Expression Evidence Scores
Set type: tissue
Association: protein-tissue associations by integrating evidence from manual literature curation
Measurement: association by literature curation

Genes (9):
- CDCA8 (cell division cycle associated 8)
- EIF3M (eukaryotic translation initiation factor 3 subunit M)
- HHIP (hedgehog interacting protein)
- MED6 (mediator complex subunit 6)
- PDSS1 (decaprenyl diphosphate synthase subunit 1)
- POGLUT2 (protein O-glucosyltransferase 2)
- RANBP1 (RAN binding protein 1)
- RPL5 (ribosomal protein L5)
- ZNF419 (zinc finger protein 419)
